EXOSC9 (Homo sapiens): relations recorded in MSigDB transcription factor motif sets

EXOSC9 has its expression controlled by ETS2; FOXF2; FOXO4; NR1H4; NR6A1.